Cell type: Epithelial cell, Fetal ovary
Species: Mus musculus
Database: CellMarker 2.0
Cell Ontology: CL:0000066
Papers: Two distinct pathways of pregranulosa cell differentiation support follicle formation in the mouse ovary. Proceedings of the National Academy of Sciences of the United States of America 2020 (PMID 32759216)
Tissue: Fetal ovary
Condition: normal

Marker genes (2):
- Krt19 (keratin 19): experiment (PMID 32759216)
- Upk3b (uroplakin 3B): experiment (PMID 32759216)
